Organism: Homo sapiens
Source: ChEA3 tissue library, circulatory
Content: genes co-expressed with the factor in samples of this tissue

Co-expressed genes (300):
CCDC43 MRPS10 PHAX LSM6 EEF1AKMT1 UTP11 TXNDC9 CHAC2 IER3IP1 CISD2 PAK1IP1 POLR1F KBTBD3 ISY1 RP11-846F4.6 PDCL CISD1 PPID RABL3 RP11-371E8.4 DCPH1 TMEM14A MRPS14 APIP CCDC126
C11orf58 TMBIM4 RPP30 SAMD15 TRIM59 RNASEH1 COIL ETV3 TRMT10A DCAF13 NPM1P31 C8orf76 TAF1A RBBP5 TRMT61B EFCAB7 CTD-2561J22.2 RPF2 SUMO1 ACADM CMC4 C9orf43 BRMS1L VCF1 RP11-77K12.1
SDHAF4 SPATA4 COA6 MPHOSPH6 PLEKHF2 MYL6P3 RPL5P17 SNRPD1 TRAPPC13 TENT4B IDNK WDCP RAD54B KRT18P55 RAB8A PMS2P4 CTC-359D24.3 RP13-258O15.1 KIF4B EXOSC8 TMEM126B ARL14EP WDHD1 TRMT10C SLC50A1
RP13-926M18.1 TTI2 RP11-152C15.1 SET CDK7 ANXA2P2 C1orf52 MYNN HNRNPA1P67 C1GALT1C1 MAGOHB IFT88 DCAF13P3 EIF2S1 TUBAP2 LSM12 RNF34 MRPL44 AC073063.10 RDH11 ZFAND1 TMPPE SPATA31C1 GEMIN2 VPS26A
CBX3P9 NPM1P37 RHOQP1 CNIH4 NPM1P34 UBE2N MISO1 RPL21P120 TXNL4B RP11-51O6.1 SNX6P1 POLR3F RP11-447H19.1 TAF12 DCK HSP90AB6P TTC32 BECN1 HNRNPA1P32 RP11-195B21.3 LSM1 MRPL1 HSPD1P1 CCT5P1 GTF2E1
RPL12P4 TATDN3 LDHBP2 C6orf62 RP13-512J5.1 GTF2F2 TSN SYNJ2BP-COX16 MED21 PTGES3P3 HNRNPA1P1 PMS2P7 TWF1P1 RP11-534L20.4 CTB-95D12.1 NPM1P9 CFL1P6 CHMP1B ACRBP TIMM21 LILRP1 B3GLCT HARBI1 RP11-90E9.1 ABRACL
RP11-198M15.1 GPN3 SUMO1P4 TMEM242 TRUB1 ZBED8L LACTB2 BCAP31P1 CAPZA2 ZNF214 VDAC1P2 RP11-560B16.5 TATDN1 SNRNP27 AAGAB UMPS CHCHD2P6 DSTNP2 C14orf39 MZT1 RAD51L3-RFFL HNRNPA1P46 RP11-475E11.9 NPM1P35 ACTRT3
COMMD2 CTD-2158P22.4 ZMPSTE24 MRPL30P1 PIGC RP11-700P18.1 ERH RP11-889L3.1 TRA2A CLDN22 PSMD12P1 RP4-756H11.5 PTMAP5 RP1-309K20.6 PRSS55 RP11-42O15.2 RP5-878I13.1 TCEAL1 RP11-651P23.2 ZNF669 CDC26 MESD NCBP2 YTHDF2P1 RP11-1021N1.1
NAT1 AP1AR SHLD2P3 TBC1D26 RP11-481K9.4 TMEM267 MEAF6 YWHAZP5 HNRNPA1P7 RPL7P22 HDX SFR1 MFAP1 HNRNPCP2 PSAT1P1 IL12B PLRG1 FDXACB1 KRT18P37 RP11-142C4.4 LYPLA1P3 MAGOH3P TMX1 THAP9 RPL5P34
GNG5B RHOQP2 CTD-2325A15.3 TUBBP1 OSTCP2 AC002056.3 BCLAF1P2 ZNF215 HUS1 ANP32E RPL5P3 SETD4 AC097523.1 ALG8 CYP51A1P1 RBMS2P1 COX7A2L GET1 TAF5 RP11-84C10.1 AC016734.2 AC097711.1 IGHV3-16 ACOT13 NUDT15
RP11-446E9.1 GAPDHP31 ACSBG2 RPL7P24 VPS26AP1 RPS27L HMGB1P26 SEPTIN7P4 RBISP1 RP11-500M8.6 DNAJA1P1 RP11-213G2.5 OSTCP6 RP11-156F23.2 RPLP1P6 RPS7P13 PAFAH2 GAPDHP76 RP11-382N13.3 AD000091.3 PKD1L3 SNW1 SLC25A5P5 NDUFAF4P2 RP11-417L14.1
MED7 TPTE SINHCAFP1 LIPT1 PRIMPOL ZBTB14 HSPD1P2 MYL12BP1 SDHAF3 SEPTIN7P5 CTB-1144G6.5 SUMO2P20 RP11-163G10.2 NLRP13 AC092573.2 TAF1B RPL23AP29 ZNHIT6 MIOS TXNL1 DENND10 AP000654.5 GLULP6 RP11-321L2.3 EIF4EP5

Transcription factor: THAP1 (THAP domain containing 1)
